# Other hypertrophic and atrophic conditions of skin

Organism: Homo sapiens
Source: Enrichr library PheWeb 2019
Set type: genes mapped to variants associated with a trait
Resource: http://pheweb.sph.umich.edu/

Genes (20):
AL162389.1, AP003062.1, ARHGAP15, BNC2, C7orf33, CNKSR3, CNTN4, EPHB4, GIGYF1, METRNL, MYOCD, PTK2, SFRP1, SLC15A1, SPSB4, TGIF2LX, TMEM114, TTC7B, WNT3, ZDHHC14
